Organism: Homo sapiens
Source: HGNC gene groups

Members (10):
GLT8D1, GLT8D2, GXYLT1, GXYLT2, GYG1, GYG2, LARGE1, LARGE2, RXYLT1, XXYLT1

Gene group: Glycosyltransferase family 8
Identifier: HGNC group 436
Parent terms: subgroup of Glycosyltransferases
